Gene set: Rhizomelic pseudopolyarthritis
Species: Homo sapiens
Database: Enrichr library Rare Diseases AutoRIF Gene Lists
Set type: genes associated with a disease
Resource: https://amp.pharm.mssm.edu/geneshot/

Genes (195):
ACD, ACR, AFM, AFP, AIRE, ANKH, ARC, ASL, BAD, BCL2, BCR, BID, C1R, C1S, C2, C3, C5, C6, C7, CA1, CAD, CALCA, CAST, CCL11, CCL19,
CCL2, CCL21, CCL5, CCR2, CCR5, CCR6, CCS, CD14, CD1A, CD226, CD28, CD34, CD4, CD5, CD68, CD7, CD83, CDA, CENPB, CFHR3, CFP, CGA, CHI3L1, CIC, COIL,
CRH, CRP, CSK, CTLA4, CX3CL1, CX3CR1, CXCL1, CXCL10, CXCL5, CXCL9, CXCR3, CYP19A1, CYP1A1, CYP3A4, DENND2B, DR1, DROSHA, EFS, EXOSC10, FAU, FCGR3A, FH, GAN, GCA, GK,
GLA, GLS, GPI, GRN, GSTM1, GSTP1, GSTT1, HLA-A, HLA-B, HLA-C, HLA-DQA1, HLA-DQB1, HLA-DRB1, HLA-DRB3, HMGB1, HP, ICAM1, IDS, IFNGR1, IL10, IL13, IL15, IL17A, IL17C, IL18,
IL1RN, IL2RA, IL32, IL6, IL6ST, IRF5, ITCH, ITGB3, JAK2, KDR, KIT, KLRB1, KLRK1, KY, LARS1, LBP, LHB, LIF, LOX, LPL, MAL, MARS1, MAZ, MCC, MICB,
MIF, MMP3, MOK, MPO, MSC, MX1, NAPB, NAT2, NFKB1, NMS, NOS3, NPS, OAT, PDCD1, PDF, PIGA, PIK3CD, PIP, POMC, POR, PRKN, PRL, PTPN2, PTPN22, PTS,
PTX3, RALY, RAN, REN, RHO, RO60, S100A8, S100A9, SERPING1, SGTB, SNTN, SRC, SRI, SRM, SSB, SST, STAR, STAT4, TANK, TG, TLE5, TLR4, TLR7, TNF, TNFAIP3,
TNFRSF11A, TNFRSF11B, TNFSF11, TNFSF13B, TNIP1, TNN, TPM3, TPO, TRAF6, TRH, TRIO, TSBP1, TTPA, ULBP1, ULBP2, ULBP3, VASP, VEGFA, VIP, VWF
